Organism: Homo sapiens
Source: Harmonizome dataset Pathway Commons Protein-Protein Interactions
Set type: interacting protein
Association: protein-protein associations from low-throughput or high-throughput protein-protein interaction data
Measurement: association by data aggregation

Genes (47):
- PSMB1 (proteasome 20S subunit beta 1)
- PSMD8 (proteasome 26S subunit, non-ATPase 8)
- PSMD1 (proteasome 26S subunit, non-ATPase 1)
- PSMC2 (proteasome 26S subunit, ATPase 2)
- PSME4 (proteasome activator subunit 4)
- ODC1 (ornithine decarboxylase 1)
- GGN (gametogenetin)
- OAZ1 (ornithine decarboxylase antizyme 1)
- PSMD14 (proteasome 26S subunit, non-ATPase 14)
- PSME1 (proteasome activator subunit 1)
- PSMD12 (proteasome 26S subunit, non-ATPase 12)
- PSME3 (proteasome activator subunit 3)
- PSMB3 (proteasome 20S subunit beta 3)
- PSMA2 (proteasome 20S subunit alpha 2)
- PSMD9 (proteasome 26S subunit, non-ATPase 9)
- PSMD2 (proteasome 26S subunit ubiquitin receptor, non-ATPase 2)
- PSMD10 (proteasome 26S subunit, non-ATPase 10)
- PSMF1 (proteasome inhibitor subunit 1)
- PSMA8 (proteasome 20S subunit alpha 8)
- PSMB2 (proteasome 20S subunit beta 2)
- PSMB7 (proteasome 20S subunit beta 7)
- PSMB4 (proteasome 20S subunit beta 4)
- PSMB5 (proteasome 20S subunit beta 5)
- PSMB6 (proteasome 20S subunit beta 6)
- PSMC4 (proteasome 26S subunit, ATPase 4)
- PSMD7 (proteasome 26S subunit, non-ATPase 7)
- PSMD5 (proteasome 26S subunit, non-ATPase 5)
- PSMC1 (proteasome 26S subunit, ATPase 1)
- PSMA6 (proteasome 20S subunit alpha 6)
- PSMA3 (proteasome 20S subunit alpha 3)
- PSMC3 (proteasome 26S subunit, ATPase 3)
- PSMC5 (proteasome 26S subunit, ATPase 5)
- PSMB10 (proteasome 20S subunit beta 10)
- PSMB9 (proteasome 20S subunit beta 9)
- PSMA4 (proteasome 20S subunit alpha 4)
- PSMC6 (proteasome 26S subunit, ATPase 6)
- SMAD1 (SMAD family member 1)
- PSMD4 (proteasome 26S subunit ubiquitin receptor, non-ATPase 4)
- PSMD11 (proteasome 26S subunit, non-ATPase 11)
- PSMD13 (proteasome 26S subunit, non-ATPase 13)
- PSMA5 (proteasome 20S subunit alpha 5)
- PSMD6 (proteasome 26S subunit, non-ATPase 6)
- PSMA1 (proteasome 20S subunit alpha 1)
- PSMD3 (proteasome 26S subunit, non-ATPase 3)
- PSME2 (proteasome activator subunit 2)
- PSMB8 (proteasome 20S subunit beta 8)
- PSMA7 (proteasome 20S subunit alpha 7)

Gene set: OAZ3
ornithine decarboxylase antizyme 3. The protein encoded by this gene belongs to the ornithine decarboxylase antizyme family, which plays a role in cell growth and proliferation by regulating intracellular polyamine levels. Expression of antizymes requires +1 ribosomal frameshifting, which is enhanced by high levels of polyamines. Antizymes in turn bind to and inhibit ornithine decarboxylase (ODC), the key enzyme in polyamine biosynthesis; thus, completing the auto-regulatory circuit. This gene encodes antizyme 3, the third member of the antizyme family. Like antizymes 1 and 2, antizyme 3 inhibits ODC activity and polyamine uptake; however, it does not stimulate ODC degradation. Also, while antizymes 1 and 2 have broad tissue distribution, expression of antizyme 3 is restricted to haploid germ cells in testis, suggesting a distinct role for this antizyme in spermiogenesis. Antizyme 3 gene knockout studies showed that homozygous mutant male mice were infertile, and indicated the likely role of this antizyme in the formation of a rigid connection between the sperm head and tail during spermatogenesis. Alternatively spliced transcript variants encoding different isoforms, including one resulting from the use of non-AUG (CUG) translation initiation codon, have been found for this gene. [provided by RefSeq, Dec 2014] (NCBI Entrez Gene Database, 51686)
Link: http://www.ncbi.nlm.nih.gov/gene/51686
